Curated Gene Ontology annotations of one organism
Evidence codes: IDA direct assay; ISS sequence or structural similarity

defense response (biological process, GO:0006952)
- P58448 (Varv peptide C): involved in, ISS
- P58452 (Varv peptide G): involved in, ISS
- P58449 (Varv peptide D): involved in, ISS
- P58451 (Varv peptide F): involved in, IDA PMID:12477048
- P58446 (Varv peptide A): involved in, IDA PMID:12477048
- P83840 (Vitri peptide A): involved in, IDA PMID:14987049
- P83835 (Varv peptide E): involved in, IDA PMID:14987049
- P58453 (Varv peptide H): involved in, ISS
- P58447 (Varv peptide B): involved in, ISS

Organism: Viola arvensis
